Organism: Mus musculus
Source: miEAA, miRTarBase mature

microRNAs (7):
- mmu-miR-290a-5p
- mmu-miR-292a-5p
- mmu-miR-3087-3p
- mmu-miR-329-3p
- mmu-miR-3470b
- mmu-miR-362-3p
- mmu-miR-466i-3p

microRNA set: Ddx55
